# positive regulation of skeletal muscle hypertrophy

Organism: Danio rerio
Source: Gene Ontology annotations
Aspect: biological process
Evidence codes: ISS sequence or structural similarity

Any process that activates or increases the frequency, rate or extent of skeletal muscle hypertrophy.

Genes annotated directly (1):
- mymk (myomaker, myoblast fusion factor): involved in, ISS

Identifier: GO:1904206
Synonyms: up regulation of skeletal muscle hypertrophy; up-regulation of skeletal muscle hypertrophy; upregulation of skeletal muscle hypertrophy
Parent terms: is a positive regulation of muscle hypertrophy; is a positive regulation of muscle adaptation; is a regulation of skeletal muscle hypertrophy
Regulates: positively regulates skeletal muscle hypertrophy
